Organism: Homo sapiens
Source: Gene Ontology annotations
Aspect: molecular function
Evidence codes: IDA direct assay; IPI physical interaction; TAS traceable author statement

Genes annotated directly (3):
- TAPBP (TAP binding protein): enables, IPI with UniProtKB:P36372 PMID:12047747; TAS PMID:12788224; IDA PMID:22638925
- TAP1 (transporter 1, ATP binding cassette subfamily B member): enables, IPI with UniProtKB:P36371 PMID:11133832; IPI with TAP2 PMID:1538751; IPI with TAP2 PMID:15518576
- HLA-F (major histocompatibility complex, class I, F): enables, IPI with TAP2 PMID:10605026

GO term: TAP2 binding
Binding to the TAP2 subunit of TAP (transporter associated with antigen processing) protein.
Identifier: GO:0046979
Parent terms: is a TAP binding
